# oligosaccharyltransferase complex B

Organism: Homo sapiens
Source: Gene Ontology annotations
Aspect: cellular component
Evidence codes: IDA direct assay

An oligosaccharyltransferase complex that contains STT3B as the catalytic subunit.

Genes annotated directly (8):
- STT3B (STT3 oligosaccharyltransferase complex catalytic subunit B): part of, IDA PMID:31831667
- TMEM258 (transmembrane protein 258): part of, IDA PMID:31831667
- DDOST (dolichyl-diphosphooligosaccharide--protein glycosyltransferase non-catalytic subunit): part of, IDA PMID:31831667
- MAGT1 (magnesium transporter 1): part of, IDA PMID:31831667
- RPN2 (ribophorin II): part of, IDA PMID:31831667
- DAD1 (defender against cell death 1): part of, IDA PMID:31831667
- RPN1 (ribophorin I): part of, IDA PMID:31831667
- OST4 (oligosaccharyltransferase complex subunit 4, non-catalytic): part of, IDA PMID:31831667

Identifier: GO:0160227
Synonyms: OST-B
Parent terms: is a oligosaccharyltransferase complex
